Organism: Homo sapiens
Source: miEAA, miRPathDB GO Biological process mature

microRNAs (3):
hsa-miR-128-3p, hsa-miR-19a-3p, hsa-miR-9-5p

microRNA set: intracellular sterol transport
